NEBIVOLOL
Homo sapiens, Probes & Drugs

Targets (33):
- DRD3 (dopamine receptor D3): biochemical pActivity 5.7
- KCNQ1 (potassium voltage-gated channel subfamily Q member 1): cellular pActivity 4.6
- DRD2 (dopamine receptor D2): biochemical pActivity 5.46
- KCNE1 (potassium voltage-gated channel subfamily E regulatory subunit 1): cellular pActivity 4.6
- SLC6A4 (solute carrier family 6 member 4): biochemical pActivity 6.12
- MLNR (motilin receptor): biochemical pActivity 4.68
- SCN5A (sodium voltage-gated channel alpha subunit 5): biochemical pActivity 5.15; cellular pActivity 5.15
- ADRB2 (adrenoceptor beta 2): antagonist; biochemical pActivity 7.95
- KCND3 (potassium voltage-gated channel subfamily D member 3): cellular pActivity 4.3
- AVPR2 (arginine vasopressin receptor 2): biochemical pActivity 4.54
- HRH3 (histamine receptor H3): biochemical pActivity 4.64
- KCNH2 (potassium voltage-gated channel subfamily H member 2): biochemical pActivity 6.29; cellular pActivity 5.2
- CACNA1C (calcium voltage-gated channel subunit alpha1 C): biochemical pActivity 4.62; cellular pActivity 4.8
- ADRA2C (adrenoceptor alpha 2C): biochemical pActivity 5.7
- GHSR (growth hormone secretagogue receptor): biochemical pActivity 5.34
- CNR1 (cannabinoid receptor 1): cellular pActivity 4.62
- SLC6A3 (solute carrier family 6 member 3): biochemical pActivity 5.5
- ADORA3 (adenosine A3 receptor): biochemical pActivity 4.72
- HTR2A (5-hydroxytryptamine receptor 2A): cellular pActivity 5.15
- OPRK1 (opioid receptor kappa 1): biochemical pActivity 5.0
- ADRB1 (adrenoceptor beta 1): antagonist; biochemical pActivity 9.15; drug target
- ADRA2B (adrenoceptor alpha 2B): biochemical pActivity 5.35
- HTR2C (5-hydroxytryptamine receptor 2C): biochemical pActivity 4.7
- ADRB3 (adrenoceptor beta 3): agonist, antagonist; biochemical pActivity 6.33
- ADRA1A (adrenoceptor alpha 1A): cellular pActivity 5.51
- NPY1R (neuropeptide Y receptor Y1): biochemical pActivity 4.62
- MC3R (melanocortin 3 receptor): biochemical pActivity 5.06
- ADRA2A (adrenoceptor alpha 2A): cellular pActivity 5.09
- HTR2B (5-hydroxytryptamine receptor 2B): cellular pActivity 5.06
- OPRM1 (opioid receptor mu 1): biochemical pActivity 5.48
- SLC6A2 (solute carrier family 6 member 2): biochemical pActivity 5.82
- CHRM1 (cholinergic receptor muscarinic 1): biochemical pActivity 4.72
- HTR1A (5-hydroxytryptamine receptor 1A): biochemical pActivity 6.85; cellular pActivity 5.8
